Organism: Homo sapiens
Source: ChEA3 tissue library, heart
Content: genes co-expressed with the factor in samples of this tissue

Co-expressed genes (300):
APPBP2, ITCH, ZNF230, RAB33B, PIBF1, GPATCH2, BTBD7, THUMPD1, TRIM23, ATP11B, SCAF11, PIK3CA, KRABD5, DOP1A, MORC3, SRFBP1, MLH3, ARFGEF1, VPS54, CRNKL1, NEK1, PPM1D, STK3, IBTK, MFSD8,
AASDH, ZDHHC17, SMAD5, GDAP2, ZFYVE16, MKLN1, ZNF81, SLC30A6, VIRMA, TRNT1, LTN1, AKAP10, ZNF570, PRMT9, GORAB, SCYL3, TBC1D23, AGBL3, TAF2, STAM2, MAP3K2, ATF2, TBCCD1, TRAF6, ZFX,
SNX13, USP45, LMBR1, STAG1, PALS1, YIPF6, ZC3H8, SESTD1, ZNF132, SENP5, ZNF776, VCPIP1, ARB2A, RELCH, MTMR12, CRPPA, SRBD1, SLC30A7, ZNF248, ZNF37A, LNPK, BTBD8, SKIC3, ZNF518B, MAPK8,
MED23, ZNF451, TBC1D5, ASXL2, BET1, SETX, RICTOR, PEX2, APC, TASOR, LATS1, ZNF429, MINDY3, MAN1A2, LYSMD3, SWT1, ZNF585B, FNIP1, PIGN, TBC1D32, LIN54, GPALPP1, RAPGEF6, MYNN, HECTD1,
ARMC8, NPHP3, ZHX1, WDR5B, MED17, CDKAL1, CHM, RAD51B, CAPN7, ZNF226, ICE2, SLC35F5, PIK3C3, ZMYM5, FAM135A, XIAP, TMEM33, PDS5B, CMTR2, ZMYM1, KLF12, ZNF12, FOXN2, RASA2, ZNF594,
NBAS, CACUL1, ZBTB41, OSBPL8, TMEM106B, CCDC90B, CCNH, ARHGAP12, TBC1D19, ZNF426, CEP43, TCEANC2, ELF2, SPATA7, CDK19, ZNF527, MTPAP, MRPL42, ZC3H12C, ZNF654, ZCCHC4, MIA2, MAP4K3, PTAR1, KLHL9,
EXOC5, ZNF250, INVS, SEPSECS, EXOC1, USP8, TRPM7, YOD1, CEP85L, RLIG1, RUFY3, CEP44, CLN5, RP11-437B10.1, DCAF17, ACTR8, FBXL3, ZNF542P, SOCS4, RBAK, ZNF562, SUZ12, BKGD, TTC33, DNAJC13,
ARID4B, ZBTB6, RANBP2, RUFY2, ARL10, ZNF791, CAMSAP2, KLHDC10, ZNF224, DENND4C, NUFIP2, IFT88, PIK3R4, ZBTB10, LNPEP, SECISBP2L, ZKSCAN5, ZFP28, BCLAF1, EEF1AKMT2, MANEA, CNOT4, ING3, ZFP14, PLAG1,
CDK13, GK5, INTS2, ZNF107, ESCO1, FAABTP, ZNF615, FBXL2, SOS1, TBC1D12, TRAPPC8, ARL14EP, REV3L, STXBP3, POFUT3, CLHC1, RNF170, LIN7C, ZNF37BP, ATM, ZNF599, KMT5B, CEP350, UBR1, ZNF644,
RAB22A, UBA6, NHLRC3, HERC4, FBXO34, LEMD3, ZNF721, MIA3, WDR36, RBPJ, ZNF565, EFCAB6, RBBP5, CNOT6L, RSPRY1, PEX13, SMC5, KBTBD2, NBN, GPSM2, RNGTT, NR2C2, FCHO2, RP11-632K20.7, RPS6KC1,
JMJD1C, RP2, KIAA0825, ARL13B, ZNF17, NCBP1, SLC33A1, CEP162, PDE10A, COG3, ZNF329, UBXN7, METTL8, ETAA1, HOOK3, IKZF2, WHAMMP2, ZNF14, RSPH3, ZNF268, TYW1, MTRF1, KIAA1586, PHC3, MYO9A,
LRP6, SPG11, WASHC4, TOPORS, ZNF790, PPP4R3A, TBL1XR1, PNPLA8, AKAP11, DPH6, NAA30, DHFR2, SMAD2, KLHL11, SPIDR, PWWP2A, ZNF781, JMY, NOC3L, CENPC, ATG5, IFIT5, ZBTB44, CD47, CFAP418

Transcription factor: ZNF284 (zinc finger protein 284)
